Gene list: BRAIN VENTRICLE
Species: Homo sapiens
Database: Enrichr library TISSUES Experimental 2025
Set type: genes or proteins expressed in a tissue or cell type
Resource: https://tissues.jensenlab.org/Search

Genes (1714):
AAGAB, AATF, ABAT, ABCA2, ABCA9, ABCB9, ABCD2, ABCD3, ABCG4, ABCG5, ABHD2, ABL2, ABR, ACADVL, ACBD6, ACD, ACHE, ACIN1, ACO2, ACOT4, ACOT6, ACOT7, ACOT9, ACP7, ACSBG1,
ACSM5, ACTL6A, ACTR5, ACVRL1, ADAM22, ADAM9, ADAMTS10, ADAMTS4, ADCK5, ADGRD2, ADGRG3, ADGRG5, ADGRG7, ADI1, ADIG, ADNP, ADNP2, ADO, ADRM1, AFAP1L1, AFF4, AGBL2, AGBL4, AGL, AGMO,
AGO2, AGPAT4, AIMP1, AIMP2, AK5, AKAP1, AKAP5, AKAP7, AKAP8, AKAP8L, AKR1C3, AKR7A2, AKT1S1, AKT2, ALDH1L1, ALDH1L2, ALDH4A1, ALDH6A1, ALDOC, ALG9, ALKBH5, ALLC, ALOX5, ALYREF, AMER2,
AMH, AMN1, AMT, ANAPC5, ANGPTL1, ANKLE1, ANKRD11, ANKRD12, ANKRD31, ANKRD33B, ANKRD44, ANKRD6, ANKS6, ANO10, ANP32A, ANTKMT, AOX1, AP1G1, AP2A1, AP2A2, AP2M1, AP3B2, AP4S1, AP5Z1, APBA1,
APBB1, APBB1IP, APLNR, APLP2, APOBEC3A_B, APOBEC3D, APP, AQP11, ARB2A, ARF1, ARFRP1, ARGLU1, ARHGAP10, ARHGAP15, ARHGDIB, ARHGEF17, ARHGEF28, ARID5B, ARL11, ARL13A, ARMC10, ARPC5, ARPC5L, ARSD, ASAH1,
ASCC3, ASPH, ASRGL1, ATF6, ATG4B, ATL1, ATN1, ATP2A2, ATP5F1A, ATP5ME, ATP5PF, ATP7A, ATP8B4, ATPAF1, ATRIP, ATXN1, ATXN2, AXDND1, B3GALNT2, B3GAT3, B3GLCT, B4GALNT1, BACE2, BAHCC1, BARHL1,
BASP1, BATF2, BCAP29, BCL2L15, BCL2L2, BCLAF1, BCLAF3, BDH1, BDH2, BDKRB1, BDKRB2, BDNF, BEND6, BEX3, BEX5, BHLHA9, BICC1, BICDL2, BICRA, BIRC7, BLM, BLOC1S6, BLTP2, BLVRA, BLZF1,
BMAL2, BRIP1, BRPF3, BSX, BTBD19, BTBD8, BTG3, BUB1B, BUD13, BYSL, C1GALT1C1, CA13, CA2, CA5B, CABP5, CACNA1A, CACNG1, CALHM3, CALHM6, CALML3, CALN1, CALU, CAMK1D, CAMK4, CAMKV,
CAMLG, CANX, CAPN1, CAPNS1, CAPRIN1, CAPRIN2, CARD10, CARD14, CARM1, CARS1, CARTPT, CATSPERG, CBLL1, CBR1, CBX1, CCAR1, CCDC102B, CCDC124, CCDC175, CCDC40, CCDC50, CCDC6, CCDC69, CCDC88C, CCDC91,
CCNC, CCNDBP1, CCNG1, CCNT2, CCSAP, CCT3, CCT5, CCT7, CDC16, CDC25C, CDC26, CDC37, CDCA7, CDK17, CDK19, CDK9, CDKN1B, CDKN1C, CDKN2D, CECR2, CELF1, CELF2, CELF5, CENPF, CENPU,
CEP350, CEP70, CEP72, CEP76, CEP83, CEP97, CERT1, CES2, CES3, CETN3, CFAP300, CGREF1, CHCHD2, CHCHD3, CHCHD6, CHD1L, CHD4, CHERP, CHI3L2, CHMP2A, CHRD, CHST10, CHST8, CHTOP, CIAO1,
CIAO2B, CIAO3, CIB4, CITED2, CKAP5, CKMT1B, CKS2, CLCN6, CLDN15, CLIC4, CLN5, CLPB, CLVS1, CLYBL, CMAS, CMTM2, CNIH1, CNNM4, CNOT3, CNOT4, CNOT8, CNPY1, CNTF, COA1, COA3,
COG5, COG7, COL23A1, COLEC12, COLGALT2, COMMD3-BMI1, COMMD8, COMT, COPS4, COPS5, COPS7B, COPZ1, COQ4, COQ9, CORO1A, CORO2B, COX18, COX5B, COX6A1, COX6B1, COX6C, COX7B, COX7C, CPNE5, CPNE6,
CPSF2, CPSF6, CPSF7, CPT1C, CPXCR1, CRABP1, CRACDL, CREB1, CRELD2, CRH, CRTC2, CRTC3, CRY1, CRY2, CRYM, CSF2RB, CSNK1D, CSNK1G3, CSNK2A2, CSRNP2, CSRNP3, CSTF1, CSTF2, CT83, CTSA,
CTSD, CTTNBP2NL, CUX2, CWC22, CYB5B, CYP7B1, CYTIP, DAD1, DALRD3, DBI, DBNDD2, DCAF11, DCLK1, DCP1B, DCTN1, DCTN2, DCTN3, DCUN1D5, DDAH1, DDB1, DDC, DDX10, DDX23, DDX27, DDX46,
DDX53, DDX60L, DEFB113, DENND1A, DENND2B, DENND2C, DHRS3, DHX30, DHX36, DHX38, DHX9, DIP2C, DLG5, DLGAP2, DNAH10, DNAJB5, DNAJB6, DNAJC13, DNAJC30, DNASE1L3, DOCK7, DOK1, DPPA2, DPY19L3, DPYSL2,
DPYSL5, DRAP1, DRC2, DRC7, DRC9, DRG2, DRICH1, DUS1L, DYM, DYNLRB2, DYNLT2B, ECSIT, EDA, EDF1, EDIL3, EEF1AKMT3, EEF1E1, EFCAB10, EFNA5, EFNB2, EFTUD2, EID2, EIF2S1, EIF4A2, EIF4A3,
EIF4G3, EIF5A2, ELAPOR2, ELAVL2, ELAVL4, EME1, EMSY, EMX1, EN1, ENDOD1, ENPP4, ENTREP1, ENY2, EP400, EPDR1, EPG5, EPHA1, EPHB2, EPS15L1, ERCC3, ERH, ERLEC1, ERLIN1, ERLIN2, ERMAP,
ERMN, ERMP1, ERP29, ESF1, ESR2, ETV5, EVC2, EVI2B, EVI5, EWSR1, EXO5, EXOC7, FAM111A, FAM117B, FAM131A, FAM13A, FAM151A, FAM167B, FAM180A, FAM186A, FAM193B, FAM241B, FAM50A, FAM53A, FAM53B,
FANCE, FANK1, FARSA, FARSB, FAXDC2, FBH1, FBXL16, FEM1C, FFAR4, FGD6, FGF13, FGF19, FGFBP2, FGFR1OP2, FHIP2B, FKBP14, FKBP15, FKBP3, FKBP8, FLAD1, FLOT2, FLT3, FMNL2, FNDC1, FNIP2,
FOXA3, FOXD3, FOXP4, FOXRED2, FRMD4A, FRMPD4, FSIP2, FSTL4, FTL, FTMT, FUBP1, FUNDC1, FUS, FXN, FXR1, FXR2, FZD9, G3BP2, GABRG3, GAD1, GADD45G, GALNT11, GALNT15, GAP43, GARS1,
GAS7, GASK1B, GATA4, GATAD2B, GBA1, GCC1, GCC2, GCNT7, GDAP2, GDPGP1, GET1, GFAP, GFER, GFOD1, GHDC, GIMAP1-GIMAP5, GIMAP2, GJA1, GJA5, GJD4, GLDN, GLG1, GLI2, GLIS1, GLO1,
GLRX, GLT6D1, GLT8D2, GLTP, GLTPD2, GLYATL3, GLYCTK, GLYR1, GM2A, GMDS, GMFB, GMFG, GNAQ, GNB1L, GNL3L, GNPTAB, GNPTG, GOLGB1, GOLIM4, GOLM2, GOSR1, GOT1L1, GPAT3, GPAT4, GPC4,
GPD2, GPR137B, GPR150, GPR19, GPR39, GPR61, GPRIN1, GRIK3, GRK3, GRM4, GSK3B, GSTK1, GSTO1, GTF2F1, GTF2H1, GTF2I, GTPBP8, GUCY1A2, GUCY2C, GVQW3, H1-0, H1-1, H1-2, H1-3, H1-4,
H1-8, H2AC1, H2AC11, H2AC12, H2AC14, H2AC19, H2AC20, H2AC21, H2AC25, H2AC6, H2AC7, H2AX, H2BW2, H3-3B, H3-4, H3-5, H3C13, H3C7, H4C15, H4C7, HADH, HAND1, HAPLN3, HASPIN, HAUS8,
HCFC2, HCRT, HDAC10, HDAC2, HDGF, HDGFL2, HELZ, HEMK2, HEXIM1, HHIP, HIF1AN, HIP1, HIPK2, HLX, HMG20A, HMGB1, HMGN2, HMGN3, HNRNPA0, HNRNPA2B1, HNRNPA3, HNRNPAB, HNRNPC, HNRNPD, HNRNPF,
HNRNPK, HNRNPL, HNRNPLL, HNRNPM, HNRNPU, HOMER1, HOXB9, HP1BP3, HPCA, HPCAL1, HPS1, HS2ST1, HS3ST1, HSD17B10, HSFX2, HSP90B1, HSPA5, HSPA9, HTATSF1, HTR1D, HTR1E, ICOSLG, IDH3A, IDH3B, IGFBP6,
IGFLR1, IGSF3, IL12RB2, IL36R, ILF2, ILF3, ILKAP, IMMP2L, INHBA, INO80E, IPO4, IRF3, IRS1, ISG15, ISOC2, ITFG1, ITGA7, ITGAM, ITIH5, ITPR1, JSRP1, KANK1, KANK4, KARS1, KAT5,
KAT6A, KAT6B, KCNAB2, KCNIP4, KCNJ13, KCNJ2, KCNJ6, KCNN4, KCNQ2, KCNQ3, KCTD10, KCTD17, KDM2A, KDM3B, KDM4A, KERA, KGD4, KHDRBS1, KHDRBS2, KHSRP, KIAA0319, KIAA0586, KIAA1191, KIF21B, KIF23,
KIF2A, KIF3A, KIF6, KIFAP3, KIN, KLF16, KLF3, KLHDC8B, KLHL14, KLHL20, KMT5C, KPNA3, KPNB1, KPRP, KRABD3, KRI1, KRT32, KRT37, KRT40, KRT71, KRTAP3-2, KRTAP3-3, KSR1, KTN1, L3MBTL2,
LAMP1, LAMTOR3, LAMTOR4, LARP4, LARP4B, LBX1, LCN10, LCT, LDLRAD4, LDLRAP1, LEO1, LGALSL, LHX1, LIFR, LIN28A, LIPN, LIPT2, LMAN1, LMBRD1, LMNA, LMNB1, LMO2, LNPEP, LNPK, LOC100288966,
LONP2, LRPAP1, LRPPRC, LRRC43, LRRC59, LRRC61, LRRC70, LRRC73, LRRC75A, LRRC75B, LRRC8B, LRRK1, LRTM1, LSM4, LUC7L2, LYAR, LYPD1, LYPD6, LYRM7, LYSMD2, LYSMD4, MACROD1, MACROD2, MACROH2A1, MAGED2,
MAGEH1, MAN2A2, MANF, MAP1LC3A, MAP3K19, MAP3K4, MAP4, MAP7, MAPK4, MAPK6, MAPK8IP1, MAPRE2, MAPRE3, MAPT, MARCHF10, MARCHF2, MARCHF7, MARCKS, MAST3, MATCAP2, MATK, MBD5, MBTPS2, MCCC1, MCF2,
MCF2L2, MCU, MDH2, MDM2, MED12L, MED15, MED4, MED6, MEF2D, MEN1, MEOX1, MEPCE, METTL13, MFAP2, MFSD11, MGAT4A, MID2, MIGA2, MINAR1, MKKS, MKLN1, MLF2, MMUT, MORC2, MORC3,
MORF4L2, MORN1, MORN4, MPHOSPH8, MPV17L, MPZL3, MRAP2, MRE11, MRFAP1, MROH9, MRPL1, MRPL16, MRPL50, MRPL52, MRPS22, MRTFB, MRTO4, MS4A12, MS4A6A, MSANTD2, MSI2, MSL1, MSLN, MSMP, MSRB1,
MSX1, MT1A, MT3, MTA1, MTA2, MTA3, MTERF1, MTIF3, MTMR1, MTMR12, MTUS2, MX1, MXRA7, MXRA8, MYB, MYBBP1A, MYD88, MYEF2, MYO19, MYO1A, MYO3B, MZF1, N4BP2L1, NAA25, NAA35,
NAALAD2, NACC1, NAE1, NAP1L5, NAXE, NBEA, NCALD, NCAPD3, NCAPG2, NCDN, NCEH1, NCOA5, NCS1, NDRG1, NDUFA12, NDUFA13, NDUFA2, NDUFA3, NDUFA5, NDUFA8, NDUFA9, NDUFAB1, NDUFB4, NDUFB5, NDUFB6,
NDUFS4, NDUFS5, NDUFV2, NECAB1, NECAB2, NECTIN3, NEDD1, NEFM, NEK4, NEK7, NEUROG2, NFE2L1, NFE2L2, NFXL1, NFYB, NGDN, NHLRC2, NHP2, NIFK, NIP7, NIPAL3, NKX3-1, NKX3-2, NNT, NOL11,
NOL7, NONO, NOP53, NOP56, NOP58, NOSTRIN, NPC1, NPM1, NPM3, NPR1, NPS, NPSR1, NR5A2, NRGN, NRIP3, NSG2, NSMF, NT5DC2, NTHL1, NUAK1, NUCB1, NUMA1, NUP155, NUP50, NUP93,
NXF1, NYAP2, OAS2, OAT, OAZ3, OCA2, OCRL, OLA1, OLFM2, OLIG2, OMG, OPA3, OR2D3, OR51G1, OR8S1, ORAI3, ORC3, ORC4, OSBPL1A, OSCP1, OTOP3, OTUD1, OVOL1, P4HTM, PACS1,
PACSIN1, PADI2, PAFAH1B1, PAICS, PAK1IP1, PALB2, PALS1, PALS2, PARPBP, PATL1, PCBP1, PCCB, PCDH18, PCDHA4, PCDHB11, PCDHB12, PCDHGA5, PCED1A, PCSK4, PCTP, PDCD11, PDCD2, PDE1B, PDE3B, PDE4DIP,
PDGFA, PDK4, PDS5B, PDZD4, PDZD8, PDZD9, PDZRN3, PEBP1, PECR, PELP1, PER3, PES1, PEX13, PEX19, PEX5, PFDN5, PFKM, PFKP, PGAP2, PGAP3, PGF, PGPEP1, PHACTR1, PHB1, PHC2,
PHF14, PHF2, PHF5A, PHLDA2, PHLDB3, PIAS1, PIDD1, PIF1, PIGQ, PIP4P2, PITPNC1, PKIB, PLA2G2A, PLA2G4C, PLA2G4D, PLAC9, PLCB1, PLCG2, PLCXD3, PLD4, PLEKHA2, PLEKHA7, PLEKHG4, PLEKHG5, PLEKHG6,
PLEKHM2, PLIN3, PLSCR4, PLSCR5, PMEPA1, PMFBP1, PNKP, PNMA8B, PNPLA6, PNPLA7, PNPLA8, PNPO, POC1B, PODN, POLR1D, POLR3B, POLR3F, POLRMT, PON2, POTEB3, POTEC, POTEG, POTEH, POU4F3, PPFIBP2,
PPIB, PPIE, PPIG, PPM1G, PPP1CB, PPP1R14A, PPP1R37, PPP1R3D, PPP1R7, PPP1R8, PPP2CA, PPP2CB, PPP3CB, PPP3R2, PPP4R1, PPT1, PQBP1, PRAG1, PRC1, PRDM11, PRDM2, PRDM5, PRDM8, PRDX1, PRDX2,
PREB, PRG2, PRICKLE3, PRICKLE4, PRKACG, PRKAR2B, PRKN, PRKRA, PRKX, PRMT8, PRPF19, PRPF31, PRPF4, PRPF40B, PRR7, PRXL2C, PSAT1, PSENEN, PSMB6, PSMC2, PSMC3, PSMC5, PSMD13, PSMD2, PSMD4,
PSME3, PSPC1, PTCH1, PTF1A, PTGS1, PTPN11, PTPN12, PTPN13, PTPN2, PTPN3, PTPN5, PURG, PUSL1, PXK, PXYLP1, QARS1, QKI, QRICH1, QSOX2, RAB11A, RAB12, RAB23, RAB28, RAB4A, RAB5A,
RAB7A, RABL6, RAD21, RAD51B, RALY, RALYL, RAMAC, RANGAP1, RAP1GDS1, RASL11A, RAVER2, RBBP7, RBFOX1, RBFOX2, RBL2, RBM10, RBM22, RBM26, RBM39, RBM45, RBM4B, RBM5, RBM8A, RBMXL1, RCAN1,
RCAN2, RCCD1, RCOR2, RCOR3, RDH14, REC114, REEP2, RER1, RFX5, RFX7, RGMA, RGS3, RGS6, RGS7, RGS7BP, RHOBTB1, RIDA, RIPPLY3, RNASE11, RNASEK, RNF121, RNF122, RNF14, RNF214, RNF26,
RNF41, RNF43, RNF44, RNPEP, RNPS1, ROMO1, RORB, RP9, RPA3, RPAP1, RPAP3, RPF1, RPF2, RPL10L, RPL13A, RPL14, RPL15, RPL23, RPL26, RPL27, RPL28, RPL3, RPL36, RPL38, RPL9,
RPRD1A, RPS10, RPS16, RPS17, RPS20, RPS21, RPS25, RPS28, RPS3A, RPS6, RPS6KA2, RPS7, RRAGC, RRM1, RRP15, RRP1B, RSL1D1, RSL24D1, RSRC2, RTF2, RTL4, RTN3, RTN4, RTN4RL2, RTRAF,
RUFY2, RUVBL2, RXRB, RYR3, S100A1, S100A13, SAFB, SAFB2, SALL2, SAMD15, SAMHD1, SAP30BP, SARNP, SART3, SATB1, SAYSD1, SCAF8, SCAMP4, SCARB2, SCARF1, SCFD2, SCG3, SCGB1D4, SCN1A, SCN9A,
SCNN1D, SCRN3, SCUBE3, SDCCAG8, SDHAF2, SDHAF4, SEC22C, SEC24C, SEC31A, SECISBP2L, SEH1L, SEMA3E, SEMA4G, SEMA6A, SEMG2, SENP1, SENP6, SEPTIN3, SERBP1, SERINC5, SET, SETD1A, SETDB2, SEZ6L2, SF3A1,
SF3A2, SF3A3, SF3B2, SF3B3, SF3B6, SFMBT2, SFPQ, SFSWAP, SFT2D1, SFTPA2, SGPL1, SH2B3, SH2D5, SH2D7, SH3GL2, SHTN1, SIAH1, SIM2, SKIC8, SKOR1, SKP1, SLC10A4, SLC12A7, SLC19A1, SLC1A2,
SLC1A6, SLC25A1, SLC25A12, SLC25A13, SLC25A27, SLC25A38, SLC26A4, SLC27A3, SLC29A2, SLC29A3, SLC30A9, SLC31A2, SLC35F1, SLC35F6, SLC36A4, SLC37A1, SLC41A1, SLC41A3, SLC6A20, SLC8A1, SLCO1B1, SLX1B, SLX9, SMAGP, SMARCA2,
SMARCA4, SMARCC2, SMARCD1, SMCR8, SMIM29, SMN2, SMOC1, SMTNL2, SMYD3, SNAI1, SNAI2, SNCB, SNRNP40, SNRNP48, SNRPD2, SNRPD3, SNRPG, SNX14, SOCS2, SOD1, SORBS2, SORCS1, SORT1, SOST, SOX10,
SP9, SPAG5, SPAG9, SPARCL1, SPATA17, SPIDR, SPOCK2, SPOPL, SPOUT1, SPRY3, SPRYD3, SPRYD7, SPTY2D1, SPX, SRP72, SRPX2, SRRM1, SRRM2, SRSF1, SRSF11, SRSF4, SRSF6, SRSF9, SSBP1, SSBP2,
SSMEM1, SSTR3, ST3GAL2, ST8SIA6, STARD10, STARD3, STK11IP, STK17A, STK33, STMN1, STX12, STX16, STX2, STX8, STXBP6, SUCLG1, SUGP1, SUGP2, SUN2, SUPT16H, SUPT3H, SURF6, SUSD6, SVIL, SVOPL,
SWI5, SYMPK, SYNCRIP, SYNRG, SYT13, TACC2, TAF12, TAF15, TAF5, TAFA2, TAGAP, TALDO1, TAOK1, TARDBP, TAS1R1, TBATA, TBC1D12, TBC1D13, TBC1D15, TBK1, TBL1X, TBL1XR1, TBL3, TBX19, TBX2,
TCEANC2, TCF25, TCFL5, TCTN1, TDG, TECPR2, TEKT2, TENM1, TENT4A, TET1, TET2, TEX12, TFDP2, TGFA, TGOLN2, THBS3, THOC2, THOP1, THRAP3, THUMPD2, TIGD7, TIMM10, TIMM29, TIMM50, TKT,
TLE1, TLK1, TLR9, TM9SF2, TM9SF3, TMBIM6, TMC6, TMCC1, TMCC3, TMEM127, TMEM144, TMEM160, TMEM181, TMEM184C, TMEM208, TMEM219, TMEM229B, TMEM234, TMEM31, TMEM35B, TMEM39B, TMEM47, TMEM67, TMEM74, TMEM87A,
TMEM9, TMIE, TMOD3, TMUB2, TMX2, TNFRSF11A, TNFRSF1A, TNK1, TNPO1, TNRC6A, TOLLIP, TOMM20, TOMM22, TOP1MT, TOP2B, TOPBP1, TP53AIP1, TPI1, TPP2, TPPP, TRA2B, TRABD, TRAP1, TRIM35, TRIM46,
TRIM67, TRIM68, TRIM7, TRIO, TRMT61B, TRPC1, TRPM6, TRRAP, TSFM, TSHZ1, TSHZ3, TSLIG3B, TSPAN3, TSPAN32, TSPAN7, TSR3, TUBGCP5, TULP4, TXN2, TXNDC16, TXNDC8, U2AF1, U2AF1L4, U2SURP, UAP1,
UBA2, UBA3, UBA7, UBE2K, UBE2W, UBQLN1, UBQLN2, UBR1, UBR3, UBTD2, UBTF, UBXN4, UCHL1, UGGT2, UMAD1, UNC50, UPF1, UQCRB, UQCRC1, UQCRFS1, URB1, URM1, USP11, USP12, USP28,
USP30, USP42, USP46, USP50, USP54, USP9X, UTP11, UTP6, UTS2, VAMP4, VAPB, VIPAS39, VPS29, VPS33B, VPS51, VPS72, VWA2, WAC, WAPL, WASF3, WASHC3, WBP1L, WDPCP, WDR18, WDR3,
WDR48, WDR6, WDR97, WIZ, WWP1, WWP2, XKR9, XRCC4, XRCC6, XRN2, YTHDC1, YWHAZ, ZBED11, ZBED8L, ZBTB10, ZBTB11, ZBTB20, ZBTB49, ZC3H18, ZC3H4, ZC3HAV1, ZCCHC8, ZDHHC20, ZDHHC23, ZEB1,
ZFC3H1, ZFHX4, ZFP28, ZFP36, ZFR, ZFYVE19, ZIC1, ZMAT2, ZMAT5, ZMYM2, ZMYM3, ZNF132, ZNF133, ZNF146, ZNF155, ZNF169, ZNF174, ZNF18, ZNF207, ZNF22, ZNF233, ZNF280A, ZNF280C, ZNF282, ZNF3,
ZNF346, ZNF37A, ZNF423, ZNF44, ZNF454, ZNF470, ZNF471, ZNF507, ZNF518B, ZNF529, ZNF540, ZNF544, ZNF551, ZNF579, ZNF593, ZNF608, ZNF609, ZNF638, ZNF683, ZNF687, ZNF699, ZNF711, ZNF75D, ZNF777, ZNF780A,
ZNF780B, ZNF792, ZNF800, ZNF804A, ZNF844, ZNF875, ZNHIT3, ZSCAN16, ZSCAN18, ZSCAN2, ZSCAN20, ZSCAN22, ZSCAN30, ZSWIM5
